PMC4580625-pone.0138726.s006.xlsx-Immune Molecular modules-IKZF1 Mod IKZF1
Homo sapiens, Enrichr library Rummagene transcription factors

Study: PMC4580625
Set type: gene sets mined from supplementary tables of open-access papers
Resource: https://rummagene.com/

Genes (99):
- RBM12 (RNA binding motif protein 12)
- KLF12 (KLF transcription factor 12)
- ZNF507 (zinc finger protein 507)
- CNNM3 (cyclin and CBS domain divalent metal cation transport mediator 3)
- SYNRG (synergin gamma)
- MPHOSPH8 (M-phase phosphoprotein 8)
- UBTF (upstream binding transcription factor)
- SLC4A5 (solute carrier family 4 member 5)
- ACADSB (acyl-CoA dehydrogenase short/branched chain)
- SMC3 (structural maintenance of chromosomes 3)
- TNRC6C (trinucleotide repeat containing adaptor 6C)
- USP53 (ubiquitin specific peptidase 53)
- MBNL1 (muscleblind like splicing regulator 1)
- VIRMA (vir like m6A methyltransferase associated)
- ZNF407 (zinc finger protein 407)
- PUM1 (pumilio RNA binding family member 1)
- CTC1 (CST telomere replication complex component 1)
- KIF2A (kinesin family member 2A)
- CEP85L (centrosomal protein 85L)
- MLLT6 (MLLT6, PHD finger containing)
- BCL9 (BCL9 transcription coactivator)
- MID2 (midline 2)
- CEP97 (centrosomal protein 97)
- TMEM106B (transmembrane protein 106B)
- NFRKB (nuclear factor related to kappaB binding protein)
- KBTBD4 (kelch repeat and BTB domain containing 4)
- CCDC85C (coiled-coil domain containing 85C)
- CDKN2AIP (CDKN2A interacting protein)
- RASA2 (RAS p21 protein activator 2)
- SMARCA2 (SWI/SNF related BAF chromatin remodeling complex subunit ATPase 2)
- CDC42SE2 (CDC42 small effector 2)
- DUSP16 (dual specificity phosphatase 16)
- CYFIP2 (cytoplasmic FMR1 interacting protein 2)
- CYLD (CYLD lysine 63 deubiquitinase)
- CDC14A (cell division cycle 14A)
- RBL2 (RB transcriptional corepressor like 2)
- ANKRD12 (ankyrin repeat domain 12)
- LINS1 (lines homolog 1)
- RNF216 (ring finger protein 216)
- AMMECR1 (AMMECR nuclear protein 1)
- RAB15 (RAB15, member RAS oncogene family)
- RAB39B (RAB39B, member RAS oncogene family)
- VPS13D (vacuolar protein sorting 13 homolog D)
- KIAA0586 (KIAA0586)
- TCAF2 (TRPM8 channel associated factor 2)
- NIPAL3 (NIPA like domain containing 3)
- SIKE1 (suppressor of IKBKE 1)
- PGM2L1 (phosphoglucomutase 2 like 1)
- GPR174 (G protein-coupled receptor 174)
- SLAIN1 (SLAIN family member 1)
- BCL2 (BCL2 apoptosis regulator)
- TMEM63A (transmembrane protein 63A)
- NEDD1 (NEDD1 gamma-tubulin ring complex targeting factor)
- RASGRP1 (RAS guanyl releasing protein 1)
- ATP8B2 (ATPase phospholipid transporting 8B2)
- PCMTD2 (protein-L-isoaspartate (D-aspartate) O-methyltransferase domain containing 2)
- SLC38A1 (solute carrier family 38 member 1)
- PSIP1 (PC4 and SRSF1 interacting protein 1)
- LRATD2 (LRAT domain containing 2)
- DOCK9 (dedicator of cytokinesis 9)
- TRIP11 (thyroid hormone receptor interactor 11)
- ABLIM1 (actin binding LIM protein 1)
- KCNA3 (potassium voltage-gated channel subfamily A member 3)
- BMPR1A (bone morphogenetic protein receptor type 1A)
- INPP4B (inositol polyphosphate-4-phosphatase type II B)
- MSI2 (musashi RNA binding protein 2)
- GALNT12 (polypeptide N-acetylgalactosaminyltransferase 12)
- RPS6KB1 (ribosomal protein S6 kinase B1)
- UTP23 (UTP23 small subunit processome component)
- CHD3 (chromodomain helicase DNA binding protein 3)
- ADD3 (adducin 3)
- NPAT (nuclear protein, coactivator of histone transcription)
- RPRD2 (regulation of nuclear pre-mRNA domain containing 2)
- ETS1 (ETS proto-oncogene 1, transcription factor)
- ZC3H6 (zinc finger CCCH-type containing 6)
- ZBTB38 (zinc finger and BTB domain containing 38)
- SOS1 (SOS Ras/Rac guanine nucleotide exchange factor 1)
- JADE2 (jade family PHD finger 2)
- ITPKB (inositol-trisphosphate 3-kinase B)
- RBM27 (RNA binding motif protein 27)
- DIDO1 (death inducer-obliterator 1)
- SATB1 (SATB homeobox 1)
- LRIG1 (leucine rich repeats and immunoglobulin like domains 1)
- ZNF770 (zinc finger protein 770)
- GCC2 (GRIP and coiled-coil domain containing 2)
- IKZF1 (IKAROS family zinc finger 1)
- BTBD9 (BTB domain containing 9)
- RSBN1 (round spermatid basic protein 1)
- SACS (sacsin molecular chaperone)
- REST (RE1 silencing transcription factor)
- TRIM62 (tripartite motif containing 62)
- CASP8AP2 (caspase 8 associated protein 2)
- CCSER2 (coiled-coil serine rich protein 2)
- TCAF2C (TRPM8 channel associated factor 2C)
- FAM107B (family with sequence similarity 107 member B)
- SYNGAP1 (synaptic Ras GTPase activating protein 1)
- HELB (DNA helicase B)
- DYRK2 (dual specificity tyrosine phosphorylation regulated kinase 2)
- PATJ (PATJ crumbs cell polarity complex component)
